Organism: Homo sapiens
Source: Probes & Drugs

Targets (12):
- TRIM24 (tripartite motif containing 24): biochemical pActivity 6.65
- LMNA (lamin A/C): biochemical pActivity 4.5
- KDM4E (lysine demethylase 4E): biochemical pActivity 4.5
- AOX1 (aldehyde oxidase 1): biochemical pActivity 4.52
- ALDH1A1 (aldehyde dehydrogenase 1 family member A1): biochemical pActivity 4.5
- MEN1 (menin 1): biochemical pActivity 4.4
- PDXY: substrate; covalent
- PPAT (phosphoribosyl pyrophosphate amidotransferase): substrate; covalent
- KMT2A (lysine methyltransferase 2A): biochemical pActivity 4.4
- HPGD (15-hydroxyprostaglandin dehydrogenase): biochemical pActivity 4.85
- FFP: biochemical pActivity 4.1
- TRIM33 (tripartite motif containing 33): biochemical pActivity 6.55

Compound: PYRIDOXAL
